# PMC6044369-oncotarget-09-29162-s002.xlsx-TableS5A MYC Target functions-Unnamed 8 MYC

Organism: Homo sapiens
Source: Enrichr library Rummagene transcription factors
Set type: gene sets mined from supplementary tables of open-access papers
Resource: https://rummagene.com/

Genes (20):
- USP4 (ubiquitin specific peptidase 4)
- LATS1 (large tumor suppressor kinase 1)
- UBE2K (ubiquitin conjugating enzyme E2 K)
- MAP4K5 (mitogen-activated protein kinase kinase kinase kinase 5)
- PIAS1 (protein inhibitor of activated STAT 1)
- PRKAG1 (protein kinase AMP-activated non-catalytic subunit gamma 1)
- CREBL2 (cAMP responsive element binding protein like 2)
- PDCD10 (programmed cell death 10)
- RAB3GAP2 (RAB3 GTPase activating non-catalytic protein subunit 2)
- CCNC (cyclin C)
- PDPK1 (3-phosphoinositide dependent protein kinase 1)
- UBXN1 (UBX domain protein 1)
- RAB1A (RAB1A, member RAS oncogene family)
- RABGEF1 (RAB guanine nucleotide exchange factor 1)
- NBR1 (NBR1 autophagy cargo receptor)
- SQSTM1 (sequestosome 1)
- PDPK2P (3-phosphoinositide dependent protein kinase 2, pseudogene)
- ARPP19 (cAMP regulated phosphoprotein 19)
- GSK3B (glycogen synthase kinase 3 beta)
- CALM2 (calmodulin 2)

Study: PMC6044369
